Organism: Homo sapiens
Source: Probes & Drugs

Targets (5):
- KMT2A (lysine methyltransferase 2A): biochemical pActivity 4.55
- MAPT (microtubule associated protein tau): biochemical pActivity 5.88
- KDM4E (lysine demethylase 4E): biochemical pActivity 4.95
- MEN1 (menin 1): biochemical pActivity 4.55
- TGR: biochemical pActivity 4.35

Compound: PD231604
